E-box binding (GO:0070888)
Homo sapiens, miEAA, GO Annotations indirect mature

microRNAs (766):
hsa-let-7a-5p, hsa-let-7b-5p, hsa-let-7c-5p, hsa-let-7d-5p, hsa-let-7e-5p, hsa-let-7f-2-3p, hsa-let-7f-5p, hsa-let-7g-5p, hsa-let-7i-5p, hsa-miR-1-3p, hsa-miR-101-3p, hsa-miR-103a-3p, hsa-miR-106b-5p, hsa-miR-107, hsa-miR-10a-5p, hsa-miR-10b-3p, hsa-miR-10b-5p, hsa-miR-1184, hsa-miR-1185-1-3p, hsa-miR-1185-2-3p, hsa-miR-1185-5p, hsa-miR-1193, hsa-miR-1197, hsa-miR-1199-5p, hsa-miR-1205,
hsa-miR-1207-5p, hsa-miR-1225-3p, hsa-miR-1227-3p, hsa-miR-1227-5p, hsa-miR-1228-3p, hsa-miR-122b-3p, hsa-miR-1233-3p, hsa-miR-1233-5p, hsa-miR-1234-3p, hsa-miR-1236-3p, hsa-miR-1237-5p, hsa-miR-1238-3p, hsa-miR-124-3p, hsa-miR-1247-3p, hsa-miR-1248, hsa-miR-1249-5p, hsa-miR-1251-5p, hsa-miR-1258, hsa-miR-125a-3p, hsa-miR-125a-5p, hsa-miR-126-3p, hsa-miR-126-5p, hsa-miR-1266-3p, hsa-miR-1266-5p, hsa-miR-1270,
hsa-miR-1273h-5p, hsa-miR-1277-5p, hsa-miR-128-1-5p, hsa-miR-128-2-5p, hsa-miR-128-3p, hsa-miR-129-2-3p, hsa-miR-129-5p, hsa-miR-1290, hsa-miR-1294, hsa-miR-1297, hsa-miR-1304-3p, hsa-miR-1304-5p, hsa-miR-1306-5p, hsa-miR-130a-3p, hsa-miR-130b-3p, hsa-miR-130b-5p, hsa-miR-132-3p, hsa-miR-1324, hsa-miR-133a-3p, hsa-miR-133a-5p, hsa-miR-134-3p, hsa-miR-1343-5p, hsa-miR-135a-5p, hsa-miR-135b-5p, hsa-miR-136-5p,
hsa-miR-137-3p, hsa-miR-138-5p, hsa-miR-139-3p, hsa-miR-140-3p, hsa-miR-141-3p, hsa-miR-142-3p, hsa-miR-142-5p, hsa-miR-144-3p, hsa-miR-145-5p, hsa-miR-146b-3p, hsa-miR-1470, hsa-miR-147a, hsa-miR-147b-3p, hsa-miR-148a-3p, hsa-miR-148a-5p, hsa-miR-148b-3p, hsa-miR-149-3p, hsa-miR-150-5p, hsa-miR-151a-3p, hsa-miR-151a-5p, hsa-miR-152-3p, hsa-miR-152-5p, hsa-miR-153-3p, hsa-miR-1539, hsa-miR-155-5p,
hsa-miR-15a-3p, hsa-miR-15a-5p, hsa-miR-15b-5p, hsa-miR-16-1-3p, hsa-miR-16-2-3p, hsa-miR-16-5p, hsa-miR-17-3p, hsa-miR-17-5p, hsa-miR-181a-5p, hsa-miR-182-5p, hsa-miR-1827, hsa-miR-183-5p, hsa-miR-184, hsa-miR-185-3p, hsa-miR-185-5p, hsa-miR-186-5p, hsa-miR-1908-5p, hsa-miR-1910-3p, hsa-miR-1914-5p, hsa-miR-1915-3p, hsa-miR-1915-5p, hsa-miR-192-5p, hsa-miR-193b-3p, hsa-miR-195-3p, hsa-miR-195-5p,
hsa-miR-196a-5p, hsa-miR-196b-5p, hsa-miR-1976, hsa-miR-199a-5p, hsa-miR-199b-5p, hsa-miR-19a-3p, hsa-miR-19a-5p, hsa-miR-19b-1-5p, hsa-miR-19b-2-5p, hsa-miR-19b-3p, hsa-miR-200a-3p, hsa-miR-200b-3p, hsa-miR-200c-3p, hsa-miR-203a-3p, hsa-miR-204-5p, hsa-miR-205-5p, hsa-miR-2052, hsa-miR-206, hsa-miR-20a-5p, hsa-miR-20b-5p, hsa-miR-21-3p, hsa-miR-21-5p, hsa-miR-210-3p, hsa-miR-211-3p, hsa-miR-211-5p,
hsa-miR-2110, hsa-miR-2113, hsa-miR-2115-3p, hsa-miR-212-3p, hsa-miR-214-3p, hsa-miR-215-5p, hsa-miR-216a-5p, hsa-miR-218-5p, hsa-miR-22-3p, hsa-miR-222-3p, hsa-miR-223-3p, hsa-miR-224-5p, hsa-miR-2277-3p, hsa-miR-2277-5p, hsa-miR-2278, hsa-miR-2392, hsa-miR-23a-3p, hsa-miR-23b-3p, hsa-miR-24-3p, hsa-miR-2467-3p, hsa-miR-2467-5p, hsa-miR-25-3p, hsa-miR-25-5p, hsa-miR-2681-5p, hsa-miR-2682-5p,
hsa-miR-26a-5p, hsa-miR-26b-5p, hsa-miR-27a-3p, hsa-miR-27b-3p, hsa-miR-28-3p, hsa-miR-28-5p, hsa-miR-296-3p, hsa-miR-297, hsa-miR-299-5p, hsa-miR-29a-3p, hsa-miR-29b-1-5p, hsa-miR-29b-3p, hsa-miR-29c-3p, hsa-miR-300, hsa-miR-302a-3p, hsa-miR-302a-5p, hsa-miR-302b-3p, hsa-miR-302b-5p, hsa-miR-302c-3p, hsa-miR-302d-3p, hsa-miR-302d-5p, hsa-miR-302e, hsa-miR-3065-5p, hsa-miR-3074-3p, hsa-miR-30a-3p,
hsa-miR-30a-5p, hsa-miR-30b-3p, hsa-miR-30b-5p, hsa-miR-30c-1-3p, hsa-miR-30c-2-3p, hsa-miR-30c-5p, hsa-miR-30d-3p, hsa-miR-30d-5p, hsa-miR-30e-3p, hsa-miR-30e-5p, hsa-miR-3117-3p, hsa-miR-3121-3p, hsa-miR-3122, hsa-miR-3129-3p, hsa-miR-3133, hsa-miR-3140-5p, hsa-miR-3144-5p, hsa-miR-3148, hsa-miR-3149, hsa-miR-3150a-3p, hsa-miR-3151-5p, hsa-miR-3152-5p, hsa-miR-3157-5p, hsa-miR-3158-5p, hsa-miR-3159,
hsa-miR-3167, hsa-miR-3170, hsa-miR-3175, hsa-miR-3180, hsa-miR-3180-3p, hsa-miR-3184-5p, hsa-miR-3191-3p, hsa-miR-3195, hsa-miR-3196, hsa-miR-32-5p, hsa-miR-320a-3p, hsa-miR-320b, hsa-miR-320c, hsa-miR-320d, hsa-miR-323a-3p, hsa-miR-324-3p, hsa-miR-324-5p, hsa-miR-328-5p, hsa-miR-329-3p, hsa-miR-331-3p, hsa-miR-335-5p, hsa-miR-339-5p, hsa-miR-33a-5p, hsa-miR-33b-3p, hsa-miR-33b-5p,
hsa-miR-340-3p, hsa-miR-340-5p, hsa-miR-342-3p, hsa-miR-342-5p, hsa-miR-345-3p, hsa-miR-346, hsa-miR-34a-3p, hsa-miR-34a-5p, hsa-miR-34b-3p, hsa-miR-34b-5p, hsa-miR-34c-3p, hsa-miR-34c-5p, hsa-miR-3605-5p, hsa-miR-3606-3p, hsa-miR-361-5p, hsa-miR-3612, hsa-miR-3615, hsa-miR-3616-3p, hsa-miR-362-3p, hsa-miR-3620-3p, hsa-miR-3622a-5p, hsa-miR-363-3p, hsa-miR-365a-3p, hsa-miR-365b-3p, hsa-miR-367-3p,
hsa-miR-3674, hsa-miR-3678-3p, hsa-miR-3679-3p, hsa-miR-3679-5p, hsa-miR-3680-3p, hsa-miR-3689a-3p, hsa-miR-3689b-3p, hsa-miR-3689c, hsa-miR-3692-3p, hsa-miR-3692-5p, hsa-miR-371a-3p, hsa-miR-371a-5p, hsa-miR-371b-5p, hsa-miR-372-3p, hsa-miR-372-5p, hsa-miR-373-3p, hsa-miR-373-5p, hsa-miR-374a-5p, hsa-miR-375-3p, hsa-miR-377-3p, hsa-miR-377-5p, hsa-miR-378a-3p, hsa-miR-381-3p, hsa-miR-381-5p, hsa-miR-383-3p,
hsa-miR-383-5p, hsa-miR-3912-5p, hsa-miR-3913-5p, hsa-miR-3917, hsa-miR-3919, hsa-miR-3922-5p, hsa-miR-3925-3p, hsa-miR-3927-3p, hsa-miR-3929, hsa-miR-3937, hsa-miR-3941, hsa-miR-3942-5p, hsa-miR-3944-5p, hsa-miR-3976, hsa-miR-409-3p, hsa-miR-410-3p, hsa-miR-423-5p, hsa-miR-4257, hsa-miR-4259, hsa-miR-4260, hsa-miR-4263, hsa-miR-4269, hsa-miR-4270, hsa-miR-4271, hsa-miR-4273,
hsa-miR-4280, hsa-miR-4282, hsa-miR-4284, hsa-miR-4287, hsa-miR-4289, hsa-miR-429, hsa-miR-4303, hsa-miR-4305, hsa-miR-4306, hsa-miR-4307, hsa-miR-4316, hsa-miR-4323, hsa-miR-4325, hsa-miR-4423-3p, hsa-miR-4426, hsa-miR-4428, hsa-miR-4429, hsa-miR-4432, hsa-miR-4436b-3p, hsa-miR-4441, hsa-miR-4443, hsa-miR-4444, hsa-miR-4447, hsa-miR-4451, hsa-miR-4455,
hsa-miR-4458, hsa-miR-4465, hsa-miR-4467, hsa-miR-4468, hsa-miR-4469, hsa-miR-4471, hsa-miR-4472, hsa-miR-4474-3p, hsa-miR-4478, hsa-miR-4479, hsa-miR-4480, hsa-miR-4488, hsa-miR-4492, hsa-miR-4494, hsa-miR-4498, hsa-miR-449a, hsa-miR-449b-5p, hsa-miR-449c-5p, hsa-miR-4500, hsa-miR-4505, hsa-miR-450a-1-3p, hsa-miR-450a-2-3p, hsa-miR-450b-3p, hsa-miR-450b-5p, hsa-miR-4510,
hsa-miR-4514, hsa-miR-4518, hsa-miR-451a, hsa-miR-452-5p, hsa-miR-4524b-3p, hsa-miR-4529-5p, hsa-miR-4531, hsa-miR-4533, hsa-miR-454-3p, hsa-miR-455-3p, hsa-miR-4632-5p, hsa-miR-4635, hsa-miR-4639-3p, hsa-miR-4643, hsa-miR-4644, hsa-miR-4645-3p, hsa-miR-4647, hsa-miR-4651, hsa-miR-4652-5p, hsa-miR-4659a-3p, hsa-miR-4659b-3p, hsa-miR-466, hsa-miR-4662b, hsa-miR-4664-5p, hsa-miR-4667-3p,
hsa-miR-4668-5p, hsa-miR-4672, hsa-miR-4677-3p, hsa-miR-4677-5p, hsa-miR-4685-3p, hsa-miR-4686, hsa-miR-4688, hsa-miR-4691-3p, hsa-miR-4691-5p, hsa-miR-4692, hsa-miR-4693-3p, hsa-miR-4695-5p, hsa-miR-4697-5p, hsa-miR-4699-3p, hsa-miR-4699-5p, hsa-miR-4703-5p, hsa-miR-4706, hsa-miR-4711-3p, hsa-miR-4716-3p, hsa-miR-4719, hsa-miR-4720-3p, hsa-miR-4721, hsa-miR-4722-5p, hsa-miR-4723-5p, hsa-miR-4725-3p,
hsa-miR-4728-5p, hsa-miR-4729, hsa-miR-4731-5p, hsa-miR-4733-5p, hsa-miR-4742-5p, hsa-miR-4749-3p, hsa-miR-4749-5p, hsa-miR-4753-3p, hsa-miR-4761-5p, hsa-miR-4762-5p, hsa-miR-4763-3p, hsa-miR-4768-3p, hsa-miR-4768-5p, hsa-miR-4774-3p, hsa-miR-4775, hsa-miR-4778-3p, hsa-miR-4780, hsa-miR-4797-5p, hsa-miR-4804-3p, hsa-miR-483-3p, hsa-miR-483-5p, hsa-miR-484, hsa-miR-485-5p, hsa-miR-486-3p, hsa-miR-486-5p,
hsa-miR-487b-3p, hsa-miR-489-3p, hsa-miR-491-5p, hsa-miR-492, hsa-miR-494-3p, hsa-miR-497-3p, hsa-miR-497-5p, hsa-miR-5001-5p, hsa-miR-5003-3p, hsa-miR-5003-5p, hsa-miR-5004-3p, hsa-miR-5008-3p, hsa-miR-5010-3p, hsa-miR-502-5p, hsa-miR-506-3p, hsa-miR-506-5p, hsa-miR-507, hsa-miR-5088-5p, hsa-miR-5089-5p, hsa-miR-5090, hsa-miR-5093, hsa-miR-510-5p, hsa-miR-512-5p, hsa-miR-513a-3p, hsa-miR-513a-5p,
hsa-miR-513c-3p, hsa-miR-513c-5p, hsa-miR-514b-5p, hsa-miR-515-3p, hsa-miR-515-5p, hsa-miR-516a-5p, hsa-miR-517-5p, hsa-miR-5187-3p, hsa-miR-5189-3p, hsa-miR-5192, hsa-miR-5193, hsa-miR-5197-5p, hsa-miR-519a-3p, hsa-miR-519b-3p, hsa-miR-519c-3p, hsa-miR-519d-3p, hsa-miR-519e-3p, hsa-miR-519e-5p, hsa-miR-520a-3p, hsa-miR-520b-3p, hsa-miR-520c-3p, hsa-miR-520d-3p, hsa-miR-520e-3p, hsa-miR-520f-3p, hsa-miR-524-5p,
hsa-miR-526b-5p, hsa-miR-539-5p, hsa-miR-541-3p, hsa-miR-543, hsa-miR-544a, hsa-miR-545-3p, hsa-miR-545-5p, hsa-miR-548a-3p, hsa-miR-548ac, hsa-miR-548ae-3p, hsa-miR-548ah-3p, hsa-miR-548aj-3p, hsa-miR-548am-3p, hsa-miR-548aq-3p, hsa-miR-548ar-3p, hsa-miR-548as-3p, hsa-miR-548au-3p, hsa-miR-548az-3p, hsa-miR-548az-5p, hsa-miR-548bb-3p, hsa-miR-548c-3p, hsa-miR-548d-3p, hsa-miR-548e-3p, hsa-miR-548f-3p, hsa-miR-548h-3p,
hsa-miR-548j-3p, hsa-miR-548t-5p, hsa-miR-548x-3p, hsa-miR-548z, hsa-miR-550b-2-5p, hsa-miR-551b-5p, hsa-miR-552-5p, hsa-miR-557, hsa-miR-5571-5p, hsa-miR-5572, hsa-miR-5580-5p, hsa-miR-5582-3p, hsa-miR-5582-5p, hsa-miR-5583-5p, hsa-miR-5589-5p, hsa-miR-561-3p, hsa-miR-561-5p, hsa-miR-567, hsa-miR-5692a, hsa-miR-5692b, hsa-miR-5692c, hsa-miR-5693, hsa-miR-5696, hsa-miR-5697, hsa-miR-5698,
hsa-miR-5699-5p, hsa-miR-5701, hsa-miR-5702, hsa-miR-574-5p, hsa-miR-576-5p, hsa-miR-577, hsa-miR-5787, hsa-miR-579-3p, hsa-miR-580-3p, hsa-miR-582-5p, hsa-miR-583, hsa-miR-586, hsa-miR-590-3p, hsa-miR-591, hsa-miR-593-3p, hsa-miR-599, hsa-miR-603, hsa-miR-6071, hsa-miR-6073, hsa-miR-6074, hsa-miR-6078, hsa-miR-608, hsa-miR-6081, hsa-miR-6086, hsa-miR-609,
hsa-miR-6131, hsa-miR-6134, hsa-miR-614, hsa-miR-615-3p, hsa-miR-615-5p, hsa-miR-616-5p, hsa-miR-6165, hsa-miR-619-5p, hsa-miR-620, hsa-miR-622, hsa-miR-625-5p, hsa-miR-627-3p, hsa-miR-629-5p, hsa-miR-630, hsa-miR-637, hsa-miR-6499-3p, hsa-miR-650, hsa-miR-6504-3p, hsa-miR-6505-3p, hsa-miR-6506-5p, hsa-miR-6507-3p, hsa-miR-651-3p, hsa-miR-6511a-5p, hsa-miR-6513-5p, hsa-miR-6515-5p,
hsa-miR-6516-5p, hsa-miR-652-3p, hsa-miR-654-5p, hsa-miR-655-3p, hsa-miR-655-5p, hsa-miR-663a, hsa-miR-664a-3p, hsa-miR-664b-3p, hsa-miR-665, hsa-miR-670-3p, hsa-miR-671-5p, hsa-miR-6715b-5p, hsa-miR-6720-3p, hsa-miR-6721-5p, hsa-miR-6728-5p, hsa-miR-6731-5p, hsa-miR-6732-5p, hsa-miR-6735-3p, hsa-miR-6735-5p, hsa-miR-6737-3p, hsa-miR-6737-5p, hsa-miR-6738-3p, hsa-miR-6739-3p, hsa-miR-6742-5p, hsa-miR-6743-3p,
hsa-miR-6743-5p, hsa-miR-6747-5p, hsa-miR-6749-3p, hsa-miR-675-3p, hsa-miR-675-5p, hsa-miR-6750-3p, hsa-miR-6750-5p, hsa-miR-6751-3p, hsa-miR-6752-5p, hsa-miR-6754-5p, hsa-miR-6755-3p, hsa-miR-6756-5p, hsa-miR-6760-3p, hsa-miR-6762-5p, hsa-miR-6763-5p, hsa-miR-6764-5p, hsa-miR-6765-5p, hsa-miR-6766-5p, hsa-miR-6769a-5p, hsa-miR-6769b-5p, hsa-miR-6773-3p, hsa-miR-6775-5p, hsa-miR-6776-3p, hsa-miR-6777-5p, hsa-miR-6778-5p,
hsa-miR-6779-5p, hsa-miR-6780a-5p, hsa-miR-6780b-5p, hsa-miR-6781-5p, hsa-miR-6782-3p, hsa-miR-6783-5p, hsa-miR-6784-5p, hsa-miR-6785-5p, hsa-miR-6787-5p, hsa-miR-6788-5p, hsa-miR-6792-3p, hsa-miR-6793-3p, hsa-miR-6794-5p, hsa-miR-6795-5p, hsa-miR-6796-5p, hsa-miR-6797-5p, hsa-miR-6799-5p, hsa-miR-6803-5p, hsa-miR-6805-5p, hsa-miR-6807-5p, hsa-miR-6809-3p, hsa-miR-6810-5p, hsa-miR-6812-5p, hsa-miR-6816-5p, hsa-miR-6817-3p,
hsa-miR-6818-3p, hsa-miR-6818-5p, hsa-miR-6819-5p, hsa-miR-6822-5p, hsa-miR-6824-5p, hsa-miR-6825-5p, hsa-miR-6826-5p, hsa-miR-6827-3p, hsa-miR-6828-3p, hsa-miR-6828-5p, hsa-miR-6830-5p, hsa-miR-6831-5p, hsa-miR-6832-3p, hsa-miR-6833-3p, hsa-miR-6835-3p, hsa-miR-6840-3p, hsa-miR-6841-3p, hsa-miR-6842-5p, hsa-miR-6844, hsa-miR-6845-3p, hsa-miR-6845-5p, hsa-miR-6846-5p, hsa-miR-6848-5p, hsa-miR-6855-5p, hsa-miR-6867-5p,
hsa-miR-6870-5p, hsa-miR-6873-3p, hsa-miR-6875-3p, hsa-miR-6878-5p, hsa-miR-6879-3p, hsa-miR-6879-5p, hsa-miR-6883-5p, hsa-miR-6884-3p, hsa-miR-6884-5p, hsa-miR-6885-5p, hsa-miR-6887-5p, hsa-miR-6889-5p, hsa-miR-6895-3p, hsa-miR-7-1-3p, hsa-miR-7-2-3p, hsa-miR-7-5p, hsa-miR-7106-5p, hsa-miR-7107-5p, hsa-miR-7108-3p, hsa-miR-7108-5p, hsa-miR-7109-5p, hsa-miR-7110-3p, hsa-miR-7110-5p, hsa-miR-7111-5p, hsa-miR-7112-5p,
hsa-miR-7113-5p, hsa-miR-7156-3p, hsa-miR-7156-5p, hsa-miR-7157-3p, hsa-miR-744-5p, hsa-miR-762, hsa-miR-765, hsa-miR-766-5p, hsa-miR-767-3p, hsa-miR-769-3p, hsa-miR-7703, hsa-miR-7843-5p, hsa-miR-7849-3p, hsa-miR-7850-5p, hsa-miR-7977, hsa-miR-8059, hsa-miR-8068, hsa-miR-8074, hsa-miR-8085, hsa-miR-8485, hsa-miR-876-5p, hsa-miR-877-5p, hsa-miR-887-5p, hsa-miR-889-5p, hsa-miR-892c-5p,
hsa-miR-9-3p, hsa-miR-9-5p, hsa-miR-92a-1-5p, hsa-miR-92a-2-5p, hsa-miR-92a-3p, hsa-miR-92b-3p, hsa-miR-93-3p, hsa-miR-93-5p, hsa-miR-939-5p, hsa-miR-940, hsa-miR-941, hsa-miR-942-5p, hsa-miR-95-5p, hsa-miR-96-5p, hsa-miR-98-3p, hsa-miR-98-5p
